Organism: Homo sapiens
Source: CellMarker 2.0
Tissue: Bone marrow
Condition: Leukemia

Marker genes (2):
- CD19 (CD19 molecule): experiment (PMID 23575078)
- MS4A1 (membrane spanning 4-domains A1): reported as CD20; experiment (PMID 23575078)

Cell type: B cell, Bone marrow, Leukemia
Cell Ontology: CL:0000236
Papers: Correlation of morphologic and cytochemical diagnosis with flowcytometric analysis in acute leukemia. Journal of cancer research and therapeutics 2013 (PMID 23575078)
